Relations of Homo sapiens LMNTD2 in MSigDB transcription factor motif sets, through Pathway Commons

LMNTD2 has its expression controlled by EGR1; EGR2; HNF1A; SP1; TCF3; ZEB1.